Set: Human papillomavirus 113 E7 protein (gene: E7)
Species: Homo sapiens
Database: Enrichr library Virus-Host PPI P-HIPSTer 2020
Set type: human proteins that interact, or are predicted to interact, with a virus or viral protein
Resource: http://phipster.org/

Genes (41):
ING3 SUMO2 ITGA4 FN1 EZR HNRNPK SQSTM1 MSN ZNF835 RASSF4 UBC DPPA5 VARS1 RPS20 SRC RAD23B VCAM1 ARHGEF4 DIDO1 ELAVL1 SUMO1 ZNF883 UBD RBL1 BRCA1
PCBP2 SMAD3 CCNB1 EGFR STAT1 KMT2B UHRF2 RB1 RBL2 STAT3 TARS1 IGF2BP1 GLIS3 PCBP1 KDM5A GRB2
